# hereditary spastic paraplegia 35

Organism: Homo sapiens
Source: Alliance of Genome Resources disease annotations
Evidence codes: IAGP association of genotype and phenotype; IEA electronic annotation

A hereditary spastic paraplegia that has material basis in mutation in the FA2H gene on chromosome 16q23.1.

Associated genes (1):
- FA2H (fatty acid 2-hydroxylase): implicated via orthology, IEA based on Fa2h (Dme), Fa2h (Mmu) | implicated, IAGP

Identifier: DOID:0110786
Synonyms: autosomal recessive spastic paraplegia 35; autosomal recessive spastic paraplegia 35, with or without neurodegeneration; autosomal recessive spastic paraplegia type 35; dysmyelinating leukodystrophy and spastic paraparesis; dysmyelinating leukodystrophy and spastic paraparesis with or without dystonia; FA2H-RELATED CONDITION
Parent terms: is a autosomal recessive disease; is a hereditary spastic paraplegia
